Immunosuppression
Homo sapiens, Harmonizome dataset DisGeNET Gene-Disease Associations

Link: https://www.disgenet.org/browser/0/1/0/C4048329
Set type: disease
Association: gene-disease associations curated from genetic association studies
Measurement: genetic association by data aggregation from genome-wide association and other genetic association studies

Genes (589):
ABCA1, ABCB1, ABCB11, ABCC1, ABCG2, ABO, ACAD8, ACE, ACKR5, ACR, ACSBG1, ACTB, ADA, ADAMTS13, ADCYAP1, ADO, ADRM1, AFM, AGRP, AHR, AHSA1, AIM2, AIMP2, AK3, ALB,
ALOX5, ANGPT2, ANP32B, ANXA1, APOB, APOE, APOH, APRT, AQP4, AREG, ARG1, ARG2, ARHGEF5, ARL6IP5, ARPP21, ARR3, ARRB2, ARTN, ASXL1, ATF3, ATF4, ATF7IP, ATG5, ATP6V0A2, AVP,
AXL, AZIN2, BAX, BCHE, BCL2, BCL6, BDNF, BECN1, BEST1, BMP1, BMP7, BRAF, BRD4, BTK, CABIN1, CALCA, CASP3, CASR, CAV1, CAV3, CBLIF, CCL1, CCL17, CCL18, CCL2,
CCL22, CCL3, CCL5, CCND1, CCR2, CCR5, CCR7, CCR8, CD14, CD177, CD19, CD1D, CD200, CD200R1, CD226, CD247, CD274, CD276, CD28, CD33, CD34, CD38, CD4, CD40, CD40LG,
CD46, CD47, CD52, CD69, CD70, CD72, CD80, CD83, CD86, CD8A, CDK20, CDKN2A, CEBPB, CEBPD, CETP, CFH, CFHR5, CFLAR, CFP, CISH, CKAP2, CLDN4, CLEC5A, CLEC7A, CMA1,
CNGB1, CNTF, CNTN2, COL11A2, COL18A1, COX8A, CREB5, CRH, CRK, CRP, CSAD, CSF1, CSF1R, CSF2, CSF3, CTCF, CTLA4, CTNNB1, CXADR, CXCL1, CXCL10, CXCL12, CXCL5, CXCL8, CXCR1,
CXCR2, CXCR4, CYBB, CYCS, CYP3A5, DCN, DDIT3, DHODH, DLL1, DMD, DNASE1, DNER, DPP4, EBI3, EGF, EGFR, EIF2AK4, EIF4E, ELANE, ELK3, EMP1, ENTPD1, EPHA2, EPHB1, EPO,
ERAP1, ERBB2, ERN1, ERO1A, ERVFRD-1, ERVW-1, ESR1, ESR2, EXT1, F2, F2RL1, F8, F9, FAP, FAS, FASLG, FBN2, FCGR2B, FGF23, FGL2, FKBP4, FKBP5, FLT3, FN1, FOXP3,
FPR2, FUT1, FUT4, GABPA, GAD2, GADL1, GALNS, GAST, GEM, GGT1, GGTLC3, GH1, GPR15, GPT, GRAP, GRAP2, GSTM1, GTF2A1L, GUSB, GYPA, GZMB, HAL, HAVCR1, HAVCR2, HDAC6,
HGF, HIF1A, HLA-C, HLA-DPB1, HLA-DQA1, HLA-DQB1, HLA-DRA, HLA-DRB1, HLA-E, HLA-G, HLTF, HMGB1, HMGCR, HMOX1, HOXA1, HOXC10, HPRT1, HSP90AA1, HSP90B1, HSPA14, HSPA1A, HSPA4, HSPD1, HTR1A, ICAM1,
ICAM3, ICOS, IDH2, IDO1, IDUA, IFI16, IFIH1, IFIT2, IFNA1, IFNA13, IFNA2, IFNAR1, IFNAR2, IFNB1, IFNG, IFNGR2, IFNL3, IGF1, IGFBP2, IGFBP4, IGFBP7, IGH, IKZF2, IL10, IL13,
IL15, IL15RA, IL17A, IL17D, IL18, IL18R1, IL19, IL1A, IL1B, IL1RN, IL2, IL23A, IL27, IL2RA, IL2RG, IL3, IL33, IL37, IL4, IL4I1, IL4R, IL5, IL6, IL7, IL9,
INS, IRAK3, ISG20, ITGA4, ITGAE, ITGAL, ITGAM, ITGAX, ITGB2, JAK2, JAK3, KDM4B, KDR, KIR3DL1, KIT, KRAS, KRT20, LAG3, LAMA2, LAMC2, LCN1, LCN2, LDHA, LEP, LGALS1,
LGALS3, LGALS9, LHCGR, LILRB2, LILRB4, LOC102723407, LOC102724971, LOC105371045, LPA, LPL, LRP1, LRRC32, LYZ, MAPK1, MAPK14, MAPK8, MBL2, MBP, MBTPS1, MCAT, MCTS1, MEST, MFAP1, MGMT, MICA,
MITF, MMP8, MMP9, MOG, MPL, MPO, MPZ, MRC1, MS4A1, MSC, MSH2, MSN, MT-CO2, MTHFR, MTOR, MTX1, MUC1, MUC4, MVP, MYBPH, MYC, MYD88, MYDGF, NAGA, NFE2L2,
NLRP3, NOS2, NPHS2, NR0B1, NR1I2, NR1I3, NR3C1, NR4A1, NRP1, NT5C1A, NT5E, NTM, OAT, OCLN, ODC1, P2RX7, PADI4, PAEP, PAFAH1B1, PAGR1, PAH, PARK7, PARP1, PDCD1, PDCD1LG2,
PDCD6IP, PDE4A, PDE5A, PDGFRA, PDLIM7, PDXP, PF4, PGF, PGPEP1, PGR, PIK3CA, PIK3CB, PIK3CD, PIK3CG, PIM2, PIWIL2, PLA2R1, PLAAT4, PLAT, PLG, PMP22, PNLIP, POLDIP2, POMC, POSTN,
PPARA, PPARG, PPIG, PPP6C, PPP6R3, PRCP, PRF1, PRKAR1A, PRKCA, PRKCB, PRKCQ, PRM3, PRPF31, PRRT2, PSG1, PSG2, PSG7, PSG8, PSMB5, PSME3, PTAFR, PTEN, PTGES, PTGS2, PTH,
PTPN22, PTPRA, QPCT, RAF1, RAPGEF5, RAPH1, RBM45, RBM47, REN, RGN, RNF19A, RORC, RPE, RPS19, RPSA, S100A9, S100B, SAA1, SAA2, SCD, SDHD, SEC14L2, SEC61A1, SEMA6A, SENP3,
SEPSECS, SERPINB2, SERPINB6, SERPINE1, SERPINH1, SF3B1, SFTPD, SGCA, SGPL1, SGSM3, SGTA, SIGLEC15, SIRT1, SIRT2, SLAMF1, SLAMF8, SLC16A1, SLC30A8, SLC52A1, SLC5A4, SLC6A2, SLC9A6, SLPI, SMAD2, SMUG1,
SOAT1, SOCS1, SOCS3, SPG7, SPP1, SRL, SSRP1, STAT1, STAT3, STING1, STON1, STON1-GTF2A1L, SULF1, TAC4, TAP1, TAPBP, TBK1, TBKBP1, TBX21, TDO2, TET2, TFE3, TFRC, TGFB1, TGFB2,
THPO, THY1, TIGIT, TIMD4, TIMELESS, TIMP1, TIMP2, TLR2, TLR3, TLR4, TLR9, TMEM60, TNC, TNF, TNFAIP6, TNFRSF13B, TNFRSF14, TNFRSF17, TNFRSF18, TNFRSF4, TNFRSF6B, TNFRSF8, TNFSF10, TNFSF11, TNFSF13,
TNFSF13B, TNFSF9, TOP2A, TP53, TPI1, TPMT, TRAF2, TRAF6, TRAT1, TREM1, TRIM13, TRIM27, TRPM8, TSC1, TSC2, TSC22D3, TSPO, TTC4, TTR, VAV1, VCAM1, VEGFA, VEGFD, VIP, VIPR1,
VPS51, VSIR, VWF, WARS1, WARS2, XBP1, XIAP, XRCC1, YAP1, YWHAE, ZEB1, ZHX2, ZIC3, ZKSCAN7
